Disease: mitochondrial complex II deficiency
Species: Homo sapiens
Database: Alliance of Genome Resources disease annotations
Description: A mitochondrial metabolism disease characterized by a highly variable phenotype. Some patients have multisystem involvement of the brain, heart, muscle, liver, and kidneys resulting in death in infancy, whereas others have only isolated cardiac or muscle involvement with onset in adulthood and normal cognition. It has material basis in homozygous or compound heterozygous mutation in the nuclear-encoded SDHA gene on chromosome 5p, the nuclear-encoded SDHAF1 gene on chromosome 19q, or the nuclear-encoded SDHD gene on chromosome 11q23.
Identifier: DOID:0060537
Synonyms: isolated mitochondrial respiratory chain complex II deficiency; isolated succinate-coenzyme Q reductase deficiency; isolated succinate-CoQ reductase deficiency; isolated succinate-ubiquinone reductase deficiency; succinate CoQ reductase deficiency
Parent terms: is a mitochondrial metabolism disease
Evidence codes: IAGP association of genotype and phenotype; IEA electronic annotation

Associated genes (5):
- SDHA (succinate dehydrogenase complex flavoprotein subunit A): implicated, IAGP | implicated via orthology, IEA based on SDH1 (Sce), SdhA (Dme)
- SDHAF1 (succinate dehydrogenase complex assembly factor 1): implicated, IAGP | implicated via orthology, IEA based on SDH6 (Sce)
- SDHAF3 (succinate dehydrogenase complex assembly factor 3): implicated via orthology, IEA based on SDH7 (Sce)
- SDHB (succinate dehydrogenase complex iron sulfur subunit B): implicated via orthology, IEA based on SdhB (Dme) | implicated, IAGP
- SDHD (succinate dehydrogenase complex subunit D): implicated, IAGP | implicated via orthology, IEA based on SDH4 (Sce)
